Gene list: derl3
Species: Homo sapiens
Database: Harmonizome dataset GeneRIF Biological Term Annotations
Description: derlin 3. The protein encoded by this gene belongs to the derlin family, and resides in the endoplasmic reticulum (ER). Proteins that are unfolded or misfolded in the ER must be refolded or degraded to maintain the homeostasis of the ER. This protein appears to be involved in the degradation of misfolded glycoproteins in the ER. Several alternatively spliced transcript variants encoding different isoforms have been identified for this gene. [provided by RefSeq, Oct 2008] (NCBI Entrez Gene Database, 91319)
Set type: biological term
Association: gene-biological term associations from literature-supported statements describing functions of genes
Measurement: association by literature curation

Genes (2):
- DERL3 (derlin 3)
- SLC2A1 (solute carrier family 2 member 1)
